# Multiple Sclerosis

Organism: Homo sapiens
Source: Harmonizome dataset DisGeNET Gene-Disease Associations
Set type: disease
Association: gene-disease associations curated from genetic association studies
Measurement: genetic association by data aggregation from genome-wide association and other genetic association studies

A demyelinating disease that involves damage to the fatty myelin sheaths around the axons of the brain and spinal cord resulting in demyelination and scarring. (Human Disease Ontology, DOID_2377)

Genes (1609):
A2M, AADAC, ABCA1, ABCA7, ABCB1, ABCC8, ABCG4, ABHD6, ABL1, ABO, ACAD8, ACE, ACE2, ACHE, ACKR1, ACKR2, ACKR3, ACO2, ACOT13, ACOT7, ACTB, ACTBL2, ACTG1, ACTG2, ADA,
ADAD1, ADAM17, ADAMTS1, ADAMTS13, ADAMTS14, ADAMTS3, ADAMTS4, ADCYAP1, ADGRA2, ADGRG1, ADGRG6, ADIPOQ, ADM, ADNP, ADRA1A, ADRA2B, ADRB2, ADRM1, AFF3, AFP, AGA, AGAP2, AGBL2, AGER, AGO2,
AGT, AGTR1, AHI1, AHR, AHRR, AHSA1, AHSG, AICDA, AIF1, AIM2, AIMP2, AIRE, AK5, AKR1B1, AKT1, ALB, ALCAM, ALKBH1, ALOX15, ALOX5, AMACR, AMBRA1, AMH, AMIGO2, AMT,
ANGPT2, ANGPTL4, ANKFN1, ANKRD55, ANO2, ANP32B, ANPEP, ANTXR2, ANXA1, ANXA2, ANXA5, AOC3, APC, APCDD1, APLN, APOA1, APOC1, APOC2, APOD, APOE, APP, APRT, AQP4, AR, ARG1,
ARG2, ARHGAP24, ARHGAP31, ARHGEF10, ARHGEF2, ARHGEF5, ARMH1, ARNT2, ARSA, ARSF, ASAP2, ASCC2, ASCL2, ASF1B, ASIC1, ASIC2, ASMT, ASPNAT, ATF3, ATF4, ATF7IP, ATG12, ATG16L1, ATG16L2, ATG5,
ATM, ATN1, ATP2B2, ATP6AP2, ATXN2, ATXN2L, ATXN7, AXL, B2M, B3GAT1, B4GALT6, BACE1, BACH2, BAG3, BAG4, BAG6, BANK1, BATF, BAX, BCAP31, BCHE, BCL10, BCL2, BCL2L1, BCL3,
BCR, BDKRB1, BDNF, BGLAP, BIRC2, BIRC3, BLK, BLTP1, BMAL1, BMP1, BMP2, BMP4, BMP5, BMP7, BMPR2, BRCA1, BRCA2, BRD10, BRD2, BRS3, BSG, BSN, BST2, BTG1, BTK,
BTLA, BTNL2, BUB1B, C1D, C1orf141, C1QA, C1QTNF3, C1QTNF6, C1QTNF9, C2, C3, C3AR1, C9orf72, CA12, CA13, CA2, CACNA1H, CALM1, CALM2, CALM3, CAMKMT, CANX, CARD11, CARD16, CARTPT,
CASP1, CASP3, CASP8, CASP9, CAST, CAT, CAV1, CBLB, CBLIF, CCDC134, CCL1, CCL11, CCL13, CCL15, CCL17, CCL18, CCL19, CCL2, CCL20, CCL21, CCL22, CCL26, CCL27, CCL3, CCL4,
CCL5, CCL7, CCL8, CCN3, CCND1, CCR1, CCR2, CCR3, CCR4, CCR5, CCR6, CCR7, CCR8, CCR9, CD14, CD163, CD177, CD19, CD1A, CD1B, CD1D, CD1E, CD200, CD200R1, CD226,
CD24, CD27, CD274, CD276, CD28, CD300LF, CD34, CD38, CD4, CD40, CD40LG, CD44, CD46, CD47, CD48, CD52, CD58, CD6, CD68, CD69, CD74, CD80, CD83, CD86, CD8A,
CDC37, CDCP1, CDH1, CDH17, CDH3, CDK2AP1, CDKAL1, CDKN1C, CDKN2A, CDKN2D, CDR2, CDSN, CDX2, CEACAM1, CEACAM3, CEACAM5, CEACAM7, CELF1, CEMIP, CENPO, CEP43, CERS2, CERS6, CETN1, CFB,
CFH, CFP, CH25H, CHAF1A, CHAT, CHGA, CHGB, CHI3L1, CHIT1, CIC, CIITA, CISH, CKLF, CLDN11, CLDN12, CLDN3, CLDN5, CLEC11A, CLEC12A, CLEC16A, CLEC4D, CLEC4E, CLIC1, CLOCK, CLSTN2,
CLU, CMKLR1, CNN3, CNP, CNR1, CNR2, CNTF, CNTN1, CNTNAP1, CNTNAP2, COL11A2, COL17A1, COL2A1, COLEC12, COMT, COP1, COX5A, COX8A, CP, CPB1, CPOX, CPT1A, CR2, CREB1, CRHR1,
CRK, CRLF2, CRP, CRTAP, CRTC2, CRYAB, CRYGC, CRYGD, CRYZ, CSF1R, CSF2, CSF3, CSGALNACT1, CSGALNACT2, CSMD1, CSN2, CSN3, CST3, CST7, CSTF2, CTLA4, CTNNA3, CTNNB1, CTR9, CTSE,
CTSH, CTSZ, CUX1, CUX2, CX3CL1, CX3CR1, CXCL1, CXCL10, CXCL11, CXCL12, CXCL13, CXCL16, CXCL2, CXCL5, CXCL8, CXCL9, CXCR1, CXCR2, CXCR3, CXCR4, CXCR5, CXCR6, CYBB, CYP17A1, CYP1B1,
CYP21A2, CYP24A1, CYP27A1, CYP27B1, CYP2B6, CYP2C19, CYP2C9, CYP2D6, CYP2R1, CYP3A4, CYP46A1, CYP7A1, CYP7B1, CYTIP, DARS2, DAXX, DBP, DCN, DCTN1, DDAH1, DDIT3, DDIT4, DDR1, DDT, DDX39B,
DECR1, DEFB103A, DEFB103B, DESI2, DEXI, DGCR8, DHCR24, DHCR7, DHODH, DHRS11, DHX16, DHX40, DHX58, DKKL1, DLD, DLG5, DLK1, DLL1, DLL4, DMTN, DNAJC5, DNALI1, DNASE1, DNM1L, DNTT,
DOCK11, DOCK8, DPP4, DPP6, DPYSL2, DRC4, DRD2, DSG2, DSPP, DST, DUSP15, DYSF, EBF1, EBI3, EBNA1BP2, EDIL3, EDN1, EDNRA, EDNRB, EEF1AKMT3, EGF, EGFL7, EGFR, EGR1, EHD1,
EHMT2, EIF2AK1, EIF2AK2, EIF2AK3, EIF2B1, EIF2B2, EIF2B4, EIF2B5, EIF2S2, EIF4EBP2, ELAVL2, ELL3, ELMO1, ELP1, ENO1, ENPP2, ENTPD1, EOMES, EP400, EPAS1, EPHA4, EPHB2, EPO, EPS15L1, ERAP1,
ERBB3, ERCC5, ERG, ERMN, ERN1, ERV3-1, ERVFRD-1, ERVW-1, ESR1, ESR2, ETFA, ETS1, EVI2A, EVI5, EZH2, F10, F2R, F2RL1, F9, FABP4, FABP7, FAM107A, FAM167A, FAM20C, FANCC,
FANCD2, FANCG, FAS, FASLG, FBXW4, FCGR1A, FCGR3A, FCGR3B, FCGRT, FCRL1, FCRL3, FDXR, FES, FGF1, FGF23, FGFR1, FH, FHL5, FKBP6, FLNA, FLNB, FLOT1, FMR1, FN1, FNTB,
FOLR2, FOS, FOXC1, FOXC2, FOXO3, FOXP1, FOXP3, FSCN1, FSIP1, FST, FTO, FXN, FYN, FZD4, GABPA, GABRA3, GAD1, GAD2, GAL, GALC, GALR2, GANAB, GAP43, GAPDH, GAS6,
GATA3, GATD3, GBE1, GC, GCA, GCG, GDF15, GEM, GFAP, GFI1, GFUS, GGCT, GGTA1, GH1, GHSR, GJA1, GJB1, GJB6, GJC2, GK5, GLA, GLDN, GLI1, GLIS3, GLO1,
GNA11, GNB3, GNG2, GORASP1, GOSR1, GPBAR1, GPC5, GPI, GPR151, GPR17, GPR183, GPR3, GPR37, GPR42, GPR65, GPRC6A, GPX4, GRAP2, GRIA2, GRIA3, GRIA4, GRIN2B, GRM1, GRM3, GRM4,
GRM5, GRM7, GRM8, GRN, GSDMB, GSDMD, GSN, GSR, GSTK1, GSTM1, GSTO1, GSTP1, GSTT1, GTF2B, GTF2H4, GTF2I, GZMA, GZMB, GZMK, H2AX, H6PD, HACE1, HAMP, HAP1, HAVCR1,
HAVCR2, HBB, HCAR2, HCCS, HCG22, HCRT, HDAC1, HDAC3, HELB, HFE, HGF, HIF1A, HLA-A, HLA-B, HLA-C, HLA-DMA, HLA-DMB, HLA-DOA, HLA-DPA1, HLA-DPB1, HLA-DQA1, HLA-DQA2, HLA-DQB1, HLA-DQB2, HLA-DRA,
HLA-DRB1, HLA-DRB3, HLA-DRB4, HLA-DRB5, HLA-E, HLA-F, HLA-G, HMCES, HMGB1, HMGCR, HMOX1, HNMT, HNRNPA1, HORMAD2, HOXB4, HP, HPGDS, HPRT1, HPSE, HRH1, HRH3, HRH4, HSD17B13, HSD17B6, HSD17B7,
HSP90AA1, HSPA14, HSPA1A, HSPA1B, HSPA1L, HSPA2, HSPA4, HSPA5, HSPB1, HSPB6, HSPB8, HSPD1, HTATIP2, ICA1, ICAM1, ICAM5, ICOS, ICOSLG, IDO1, IDO2, IFI16, IFI30, IFIH1, IFNA1, IFNA13,
IFNA17, IFNA2, IFNAR1, IFNAR2, IFNB1, IFNG, IFNGR1, IFNGR2, IFNL3, IFNLR1, IFT25, IGF1, IGF1R, IGFALS, IGFBP1, IGFBP3, IGH, IGSF9B, IKZF1, IKZF3, IL10, IL10RA, IL10RB, IL11, IL12A,
IL12B, IL12RB2, IL13, IL15, IL16, IL17A, IL17C, IL17D, IL17F, IL17RA, IL17RC, IL17REL, IL18, IL18BP, IL18R1, IL1A, IL1B, IL1RN, IL2, IL21, IL21R, IL22, IL22RA2, IL23A, IL23R,
IL25, IL27, IL2RA, IL2RB, IL3, IL32, IL33, IL37, IL4, IL4R, IL5, IL5RA, IL6, IL6R, IL6ST, IL7, IL7R, IL9, IMMT, INAVA, INPP4B, INS, INS-IGF2, INSRR, INTS4,
IQCB1, IQGAP1, IRAK1, IRF1, IRF5, IRF6, IRF8, IRGM, IRS1, ISG20, ISYNA1, ITCH, ITGA1, ITGA4, ITGAL, ITGAM, ITGAX, ITGB2, ITLN1, ITPR3, JAG1, JAK1, JAK2, JAK3, JAZF1,
KAT5, KAT8, KCNA3, KCNH7, KCNIP1, KCNJ10, KCNK3, KCNK5, KCNMA1, KDM6A, KDR, KIF1B, KIF21B, KIF5A, KIR2DL1, KIR2DL2, KIR2DL3, KIR2DL4, KIR2DL5A, KIR2DL5B, KIR2DS1, KIR3DL1, KIR3DL2, KIR3DS1, KL,
KLC1, KLHL7, KLK10, KLK6, KLKB1, KLRB1, KLRC1, KLRC2, KLRC4-KLRK1, KLRD1, KLRK1, KMT2A, KNG1, KRIT1, KRT20, L3MBTL3, LACC1, LAD1, LAG3, LAIR1, LALBA, LAMA4, LAMC2, LANCL1, LBP,
LBR, LCN1, LCN2, LDHA, LDLR, LEP, LEPR, LGALS1, LGALS3, LGALS8, LGALS9, LGR6, LIF, LIG4, LILRA1, LILRA3, LILRB1, LILRB2, LILRB4, LINGO1, LMNA, LMNB1, LOC101060233, LOC102723407, LOC102723971,
LOC102724971, LOC105379528, LPA, LPAR2, LPAR3, LPL, LPP, LRCH1, LRP1, LRP2, LRPPRC, LRRC34, LRRK2, LTA, LY6E, MACIR, MAG, MALT1, MANBA, MAP2, MAP3K5, MAP3K7, MAPK1, MAPK14, MAPK8,
MAPT, MARCHF1, MARK3, MAS1, MASP1, MASP2, MATK, MAVS, MAZ, MB, MBD2, MBL2, MBP, MBTPS1, MC1R, MC4R, MCAM, MCC, MCCD1, MDK, MECP2, MEF2B, MEFV, MERTK, METAP2,
METTL1, MFAP1, MFN2, MGAT1, MGAT5, MICA, MICB, MIF, MIP, MLANA, MMEL1, MMP1, MMP12, MMP2, MMP24, MMP25, MMP28, MMP3, MMP7, MMP8, MMP9, MMRN1, MOG, MOGAT1, MOK,
MPHOSPH9, MPO, MPP1, MPV17L2, MPZ, MRGPRX1, MRGPRX3, MRGPRX4, MS4A1, MSC, MSN, MST1, MST1R, MT-ATP6, MT-ATP8, MT-CO2, MT-CYB, MT-ND1, MT-ND2, MT-ND5, MT2A, MTHFR, MTNR1B, MTOR, MTR,
MTRR, MUC1, MX1, MYCN, MYD88, MYDGF, MYNN, MYO1C, MYO9B, MYRF, MYT1, MZB1, NAA25, NAIP, NAT1, NCAM1, NCAN, NCF1, NCOA2, NCOA5, NCOA7, NCR1, NDFIP1, NDRG2, NECTIN2,
NEFL, NEFM, NELFE, NEURL3, NFASC, NFATC2, NFE2L2, NFKB1, NFKB2, NFKBIA, NFYA, NGF, NHS, NINJ1, NINJ2, NLRC4, NLRP1, NLRP3, NLRP5, NLRX1, NNT, NOD2, NOG, NOS1, NOS2,
NOS3, NOTCH1, NOTCH2, NOTCH3, NOTCH4, NOX4, NOX5, NPEPPS, NPHS1, NPY, NQO1, NR0B2, NR1H3, NR1I2, NR3C1, NR3C2, NR4A1, NR4A2, NR4A3, NRG1, NRM, NRXN1, NT5E, NTF3, NTN1,
NXF1, OAS1, OAS3, OASL, OCLN, OGFOD1, OGG1, OLFM3, OLIG1, OLR1, OMG, OPN1MW, OPN1MW2, OPN1SW, OPN4, OSM, OSTF1, OTUB1, OTUD3, OXER1, P2RX1, P2RX2, P2RX3, P2RX4, P2RX5,
P2RX6, P2RX7, P2RY1, P2RY12, P2RY2, P4HB, PADI2, PADI4, PANX1, PARK7, PARP1, PC, PCBP1, PCK1, PCSK1, PDCD1, PDCD1LG2, PDE4B, PDE7A, PDIK1L, PDLIM7, PDXP, PDZRN4, PECAM1, PER3,
PGPEP1, PHB1, PHEX, PHGDH, PHRF1, PIK3CA, PIK3CB, PIK3CD, PIK3CG, PIK3R3, PIK3R4, PINK1, PITPNM2, PKN2, PLA2G1B, PLA2G2A, PLA2G4A, PLA2G6, PLA2G7, PLAAT4, PLAT, PLB1, PLD1, PLEK, PLEKHG5,
PLG, PLP1, PLTP, PLXNA2, PLXNA3, PMEL, PML, PMP22, PNMT, POLDIP2, POLG, POLG2, POLR1D, POMC, PON1, PON2, POTEM, POU2AF1, POU5F1, PPARA, PPARG, PPARGC1A, PPT2, PRB1, PRCC,
PRCP, PRDX2, PRDX3, PRDX5, PRF1, PRKAR1A, PRKCA, PRKCB, PRKCE, PRKD2, PRKRA, PRL, PRLR, PRNP, PROC, PRPF6, PRRC2A, PRRT2, PRSS16, PRSS3, PSEN1, PSG2, PSMB6, PSMB9, PSMD10,
PSMD12, PSMD4, PSMD7, PSMG4, PSORS1C1, PTAFR, PTGER4, PTGES, PTGR2, PTGS2, PTH, PTHLH, PTN, PTPA, PTPN11, PTPN2, PTPN22, PTPN4, PTPN6, PTPRC, PTPRCAP, PTPRM, PTPRN, PTX3, PUS10,
PVALB, PVR, PXK, PXT1, QKI, QTRT1, RAB32, RAB3GAP1, RAB3GAP2, RAB40B, RAB4A, RABEPK, RABGGTA, RABGGTB, RAC2, RAF1, RALBP1, RAP1A, RARA, RASD1, RASGRP1, RASL12, RBM45, RBPJ, REG1A,
REL, RELA, RELB, RELN, REN, RETN, RFX1, RGCC, RGMA, RGMB, RGS1, RGS14, RIC3, RIGI, RIOK1, RIPK1, RIPK2, RMDN1, RMDN2, RMDN3, RMI2, RNASE2, RNASEL, RNF19A, RNF5,
RNF6, ROBO3, RORA, ROS1, RPA1, RPAP2, RPL5, RPS4X, RPS6, RPS6KB1, RPSA, RREB1, RRN3, RTN4, RTN4R, S100A1, S100A12, S100A8, S100A9, S100B, S1PR1, S1PR2, S1PR3, SACS, SAE1,
SALL1, SARS1, SARS2, SART3, SBNO2, SCN10A, SCN8A, SDC1, SDF4, SEC14L2, SEC14L3, SELE, SELP, SELPLG, SEMA3A, SEMA4A, SEMA7A, SERPINA1, SERPINA3, SERPINB2, SERPINE1, SERPING1, SGCG, SGK1, SGPL1,
SGSM3, SH2B3, SH2D2A, SH3BP2, SH3GL2, SH3YL1, SHH, SHMT1, SIGLEC1, SIL1, SIRPG, SIRT1, SIRT2, SIRT3, SKAP2, SKIC2, SLAMF7, SLC11A1, SLC15A2, SLC16A1, SLC16A2, SLC16A3, SLC16A4, SLC1A1, SLC1A2,
SLC1A3, SLC1A4, SLC25A14, SLC25A20, SLC25A27, SLC25A36, SLC25A37, SLC25A4, SLC2A4, SLC2A4RG, SLC30A3, SLC30A7, SLC40A1, SLC44A2, SLC44A4, SLC52A1, SLC6A4, SLC7A11, SLC9A8, SLC9A9, SLCO6A1, SMAD4, SMAD7, SMPD1, SNAP25,
SNCA, SNCB, SND1, SOAT1, SOCS1, SOCS3, SOD1, SOD2, SORCS3, SORL1, SORT1, SOX10, SOX2, SOX8, SP1, SP140, SP3, SPARCL1, SPAST, SPATA2, SPEF2, SPG11, SPHK1, SPHK2, SPP1,
SPRED2, SRSF1, SSRP1, SSTR4, ST8SIA1, STAT1, STAT2, STAT3, STAT4, STAT5A, STAT5B, STAT6, STING1, STK11, STK17B, STMN1, STX1A, SUGP1, SUMF1, SYBU, SYN1, SYN3, SYNE1, SYT1, SYT11,
SYT14, SYVN1, TAC1, TAC3, TAC4, TAGAP, TALDO1, TAP1, TAP2, TBATA, TBC1D2, TBX21, TCF19, TCIRG1, TDO2, TEF, TET2, TFDP3, TFPI, TGFA, TGFB1, TGFB2, TGFB3, TGFBR1, TGM2,
TGM6, TH, THBS1, THEMIS, TIGIT, TIMELESS, TIMMDC1, TIMP1, TIMP2, TIMP3, TKT, TLN1, TLR1, TLR2, TLR3, TLR4, TLR7, TLR8, TLR9, TMED5, TMEM119, TMEM39A, TMEM74B, TMPRSS6, TNF,
TNFAIP3, TNFRSF10A, TNFRSF10B, TNFRSF10C, TNFRSF10D, TNFRSF11A, TNFRSF11B, TNFRSF12A, TNFRSF13C, TNFRSF14, TNFRSF17, TNFRSF19, TNFRSF1A, TNFRSF1B, TNFRSF25, TNFRSF4, TNFRSF6B, TNFRSF9, TNFSF10, TNFSF11, TNFSF12, TNFSF12-TNFSF13, TNFSF13, TNFSF13B, TNFSF14,
TNFSF15, TNFSF9, TNIP1, TNPO2, TNXB, TOB1, TOP3A, TOR1A, TOR2A, TP53, TP53BP1, TP63, TP73, TPH2, TPI1, TPMT, TPP2, TPRG1L, TPSAB1, TPX2, TRA, TRAF1, TRAF2, TRAF3, TRAF6,
TRAPPC9, TRAT1, TRB, TREM2, TRIB2, TRIM22, TRIM5, TRPM2, TRPM4, TRPM7, TRPM8, TRPV1, TSBP1, TSFM, TSLP, TSPAN31, TSPAN32, TSPAN4, TSPO, TTC34, TUBA4A, TUG1, TWNK, TXN, TXN2,
TXNIP, TXNRD1, TXNRD2, TYK2, TYR, TYRO3, TYROBP, UBASH3A, UBC, UBTF, UCP2, UHRF1, UNC13D, UQCRFS1, USO1, USP16, USP18, VAMP2, VAV1, VAV2, VCAM1, VCL, VDR, VEGFA, VIP,
VIPR2, VMP1, VPS51, VRK2, WAS, WDR11, WFDC2, WHR1, WNK1, WNT3, WT1, WWOX, XAF1, XBP1, XIAP, XRCC1, XRCC5, YME1L1, YTHDF3, YWHAZ, YY1, ZBTB38, ZBTB46, ZC3HAV1, ZEB1,
ZFAT, ZFP36L1, ZFP90, ZGPAT, ZIC1, ZMIZ1, ZNF410, ZNF433, ZNF596

Link: https://www.disgenet.org/browser/0/1/0/C0026769
